Organism: Homo sapiens
Source: Enrichr library Rummagene transcription factors
Set type: gene sets mined from supplementary tables of open-access papers
Resource: https://rummagene.com/

Genes (267):
ABCA12, ABCA13, ABI3BP, ACACB, ACAP2, ACVR1C, ADAM12, ADAMTS12, ADAMTS17, ADAR, ADARB2, ADCY1, ADGRL4, AGMO, AKAP13, ALK, ANKS1B, ANO2, ANXA7, AP4S1, APC, ATM, ATP8A2, AXDND1, BABAM2,
BACH1, BET1, BNC2, BTRC, CACNA1A, CACNA1C, CACNA2D1, CACNA2D4, CALHM3, CASS4, CCDC14, CCDC15, CCDC33, CDK1, CELSR1, CEP170, CFAP65, CHCHD3, CHD3, CLSPN, CNOT10, COL22A1, COL5A2, COL9A2, COPA,
CPS1, CRELD2, CRYBB1, CSMD3, CTU1, CUBN, CYP46A1, CYP4F11, CYP4F12, CYP4F2, CYP4X1, DCC, DHODH, DHX38, DIP2A, DNAH10, DNAH7, DNAJC13, DOCK1, DSCAML1, DYNC1LI1, EEA1, EIF4G3, ELMO1, EPDR1,
EPG5, EPPK1, ERBB2, ERC2, ERCC4, ERGIC1, ERO1B, FAM90A1, FAM90A10, FAM90A12, FAM90A13, FAM90A14, FAM90A15, FAM90A16, FAM90A17, FAM90A18, FAM90A19, FAM90A20, FAM90A22, FAM90A23, FAM90A24, FAM90A26, FAM90A27P, FAM90A2P, FAM90A5,
FAM90A7, FAM90A8, FAM90A9, FAT2, FRYL, FUBP3, GJC2, GLMN, GLS, GPATCH2L, GPSM1, GRIK4, GRM5, GSN, H1-7, HAS1, HCFC2, HDAC9, HGD, HGF, HGS, HILPDA, HOOK3, HPGDS, HTR7,
ICA1, IL17RD, INO80, INTS14, IQSEC3, ITGA8, JAKMIP3, KCNC2, KCNK2, KIF12, KIF26A, KNG1, KRT36, LAMB1, LEF1, LMAN2, LRP1, LRRC71, LSM5, MAN1A1, MANBA, MAP2K2, MCF2L, MCM3, MDH1,
MDN1, MECOM, MEGF8, MPDZ, MPP2, MR1, MUC16, MXD4, MYH9, MYO1F, MYO9A, MYOZ1, MYT1L, NALCN, NAPSA, NCKAP1, NCOR2, NFASC, NMBR, NPAS3, NR4A3, NRCAM, NRG3, NSD3, OLFM4,
OSBPL1A, P4HA3, PAN3, PARD3, PARD3B, PARP8, PATL1, PCDH15, PCDH17, PHACTR3, PHYKPL, PKP4, PLEKHA5, PLXNA4, POT1, PPP1R3A, PRCC, PRDM16, PRDM8, PRKAR2A, PRL, PSMC1, PSME4, PTCHD3, PTPRD,
PTPRN, PTPRZ1, RAB6B, RAPGEFL1, RASAL1, RFC1, RGS14, RIC1, RIMS2, ROBO2, ROS1, RRAS2, RSPH3, SBK1, SCN10A, SCUBE1, SEC23B, SERPINB6, SESN3, SGSM3, SIDT2, SIGLEC1, SIGLEC24P, SIGLECL1, SIRT4,
SKAP2, SKOR1, SLIT2, SNRPC, SRBD1, SRSF7, ST6GALNAC5, STARD13, STK32A, STRN, SV2A, SVOP, SWT1, SYT15, SYT15B, TANGO6, TBX15, TEKT1, TGM4, TIAL1, TLE5, TMEM63B, TMEM71, TOP3A, TP53,
TRPM2, TRRAP, TUT7, UNC13C, UNC45B, UNC79, USH2A, VAV2, WDR11, XDH, ZBTB44, ZNF107, ZNF208, ZNF474, ZNF729, ZNF91, ZNF99

Gene set: PMC7181746-41467 2020 15886 MOESM8 ESM.xlsx-Patient 8 CCF-Affected Genes PITX1
Study: PMC7181746
